Organism: Danio rerio
Source: Alliance of Genome Resources disease annotations
Evidence codes: IEA electronic annotation

Associated genes (5):
- si:dkey-78a14.4 (si:dkey-78a14.4): implicated via orthology, IEA based on NAT1 (Hsa), NAT2 (Hsa)
- si:dkey-78a14.5 (si:dkey-78a14.5): implicated via orthology, IEA based on NAT1 (Hsa), NAT2 (Hsa)
- si:rp71-1f1.5 (si:rp71-1f1.5): implicated via orthology, IEA based on NAT1 (Hsa), NAT2 (Hsa)
- zgc:101040 (zgc:101040): implicated via orthology, IEA based on NAT1 (Hsa), NAT2 (Hsa)
- zgc:103601 (zgc:103601): implicated via orthology, IEA based on NAT1 (Hsa), NAT2 (Hsa)

Disease: occupational dermatitis
A recurrent contact dermatitis caused by substances found in the work place.
Identifier: DOID:4404
Synonyms: industrial dermatoses; industrial dermatosis; occupational allergic contact dermatitis; occupational eczema
Parent terms: is a contact dermatitis; is a Occupational Diseases
